GO2000641 regulation of early endosome to late endosome transport
Rattus norvegicus, miEAA, miRWalk GO mature

microRNAs (1):
- rno-miR-290
